Organism: Homo sapiens
Source: Orphanet rare diseases and associated genes

Associated genes (1):
- GPI (glucose-6-phosphate isomerase): disease-causing germline mutation(s), PMID:9446754 PMID:22782259

Disease: Hemolytic anemia due to glucophosphate isomerase deficiency
A rare hemolytic anemia due to a defect of the glycolytic enzyme glucose 6-phosphate isomerase (GPI) characterized by chronic nonspherocytic hemolytic anemia and, rarely, neurological impairment.
Identifier: ORPHA:712
Parent terms: is a Disorder of glycolysis; is a Hemolytic anemia due to a disorder of glycolytic enzymes
